EIF4A2 (Homo sapiens): relations recorded in MSigDB transcription factor motif sets

EIF4A2 has its expression controlled by AHR; ATF1; CEBPA; CEBPB; DDIT3; HNF1A; HSF1; HSF2; IRF1; IRF2; LEF1; MYOD1; REL; RELA; SP1; TCF3; TCF4.